Organism: Homo sapiens
Source: Enrichr library DSigDB
Set type: genes related to a drug: targets, kinase assay hits, perturbation signatures and literature links
Resource: http://tanlab.ucdenver.edu/DSigDB/DSigDBv1.0/

Genes (25):
ADRA2B POMC GH1 CYP2D6 CXCL8 SLC22A2 CYP2C9 APOA1 TPD52 NFKB1 INS SLC22A1 CCL2 ADRA2C TNFAIP3 SLC22A3 REN IL1B CYP2C19 ADRA2A APOA2 IL10 RELA PDCD4 PRL

Set: clonidine CTD 00005689
